Organism: Danio rerio
Source: Alliance of Genome Resources disease annotations
Evidence codes: IEA electronic annotation

Associated genes (1):
- prpf31 (PRP31 pre-mRNA processing factor 31 homolog (yeast)): implicated via orthology, IEA based on PRPF31 (Hsa), Prp31 (Dme), Prpf31 (Mmu), prp-31 (Cel)

Disease: retinitis pigmentosa 11
A retinitis pigmentosa that has material basis in mutation in the PRPF31 gene on chromosome 19q13.
Identifier: DOID:0110408
Synonyms: PRPF31-related condition; PRPF31-RELATED DISORDERS; RP11
Parent terms: is a autosomal dominant disease; is a retinitis pigmentosa
